Organism: Danio rerio
Source: Gene Ontology annotations
Aspect: molecular function
Evidence codes: IEA electronic annotation

Genes annotated directly: enables, IEA (29):
- nars1 (asparaginyl-tRNA synthetase 1)
- farsa (phenylalanyl-tRNA synthetase subunit alpha)
- iars2 (isoleucyl-tRNA synthetase 2, mitochondrial)
- mars1 (methionyl-tRNA synthetase 1)
- ears2 (glutamyl-tRNA synthetase 2, mitochondrial)
- mars2 (methionyl-tRNA synthetase 2, mitochondrial)
- eprs1 (glutamyl-prolyl-tRNA synthetase 1)
- cars2 (cysteinyl-tRNA synthetase 2, mitochondrial)
- vars1 (valyl-tRNA synthetase 1)
- cars1 (cysteinyl-tRNA synthetase 1)
- dars2 (aspartyl-tRNA synthetase 2, mitochondrial)
- si:ch211-256m1.8 (si:ch211-256m1.8)
- wars2 (tryptophanyl tRNA synthetase 2, mitochondrial)
- aars1 (alanyl-tRNA synthetase 1)
- iars1 (isoleucyl-tRNA synthetase 1)
- qars1 (glutaminyl-tRNA synthetase 1)
- sars1 (seryl-tRNA synthetase 1)
- lars1b (leucyl-tRNA synthetase 1b)
- yars1 (tyrosyl-tRNA synthetase 1)
- dalrd3 (DALR anticodon binding domain containing 3)
- wars1 (tryptophanyl-tRNA synthetase 1)
- aars2 (alanyl-tRNA synthetase 2, mitochondrial (putative))
- gars1 (glycyl-tRNA synthetase 1)
- yars2 (tyrosyl-tRNA synthetase 2, mitochondrial)
- tars3 (threonyl-tRNA synthetase 3)
- tars2 (threonyl-tRNA synthetase 2, mitochondrial)
- aarsd1 (alanyl-tRNA synthetase domain containing 1)
- hars (histidyl-tRNA synthetase)
- sars2 (seryl-tRNA synthetase 2, mitochondrial)

Further genes annotated to more specific terms (1):
fdxacb1

GO term: aminoacyl-tRNA ligase activity
Catalysis of the formation of aminoacyl-tRNA from ATP, amino acid, and tRNA with the release of diphosphate and AMP.
Identifier: GO:0004812
Synonyms: aminoacyl-tRNA synthetase activity
Parent terms: is a ligase activity, forming carbon-oxygen bonds; is a catalytic activity, acting on a tRNA
Child terms with annotated genes: alanine-tRNA ligase activity (2); arginine-tRNA ligase activity (1); aspartate-tRNA ligase activity (1); asparagine-tRNA ligase activity (1); cysteine-tRNA ligase activity (2); glutamate-tRNA ligase activity (2); glutamine-tRNA ligase activity (1); glycine-tRNA ligase activity (1); histidine-tRNA ligase activity (1); isoleucine-tRNA ligase activity (2); leucine-tRNA ligase activity (1); methionine-tRNA ligase activity (2); phenylalanine-tRNA ligase activity (2); proline-tRNA ligase activity (1); serine-tRNA ligase activity (2); threonine-tRNA ligase activity (2); tryptophan-tRNA ligase activity (2); tyrosine-tRNA ligase activity (2); valine-tRNA ligase activity (1); glutamate-tRNA(Gln) ligase activity (1)
